Structure: ABprppaaaa
Species: Caenorhabditis elegans
Database: Alliance of Genome Resources curated wild-type expression
Description: embryonic cell
Identifier: WBbt:0006505
Parent terms: is a embryonic cell

Genes expressed here (3):
- egl-18 (Putative transcription factor egl-18): (Nematoda Life Stage, in situ reporter) PMID:11532911
- elt-6 (Transcription factor elt-6): (Nematoda Life Stage, in situ reporter) PMID:11532911
- ten-1 (EGF-like domain-containing protein;Teneurin-1;Tox-GHH domain-containing protein): (Nematoda Life Stage, in situ reporter) PMID:15936327
